Organism: Drosophila melanogaster
Source: Alliance of Genome Resources curated wild-type expression

Genes expressed here (2):
- dsx-c73A (doublesex cognate 73A): (embryonic stage 15, immunohistochemistry) PMID:18351665; (embryonic stage 15, RNA in situ) PMID:18351665; 4 more
- ovo (ovo): (embryonic stage 13, RNA in situ) PMID:7935398; (embryonic stage 14, RNA in situ) PMID:7748792

Further genes annotated to more specific terms (1):
- dyl (dusky-like)

Structure: larval dorsal hair
Hair on the dorsal surface of the larva on all segments except the prothorax, which is devoid of them. Members of this group are distributed in a well defined pattern. In the thoracic segments, three types of hairs are seen, organized in regions from anterior to posterior. In the abdominal segments, there are only two types, corresponding to the types seen in the anterior region of the thoracic segments. The polarity of the hairs is also different between the thoracic and abdominal segments.
Identifier: FBbt:00004980
Parent terms: is a trichome; part of embryonic/larval cuticle
Child terms with annotated genes: larval abdominal dorsal trichome (1)
